GO term: urea cycle
Species: Saccharomyces cerevisiae S288C
Database: Gene Ontology annotations
Description: The sequence of reactions by which arginine is synthesized from ornithine, then cleaved to yield urea and regenerate ornithine. The overall reaction equation is NH3 + CO2 + aspartate + 3 ATP + 2 H2O = urea + fumarate + 2 ADP + 2 phosphate + AMP + diphosphate.
Identifier: GO:0000050
Synonyms: ornithine cycle; urea biosynthesis; urea biosynthetic process
Parent terms: is a biosynthetic process; is a urea metabolic process
Aspect: biological process
Evidence codes: IBA biological aspect of ancestor; IDA direct assay; IEA electronic annotation; IMP mutant phenotype

Genes annotated directly (2):
- ARG1 (argininosuccinate synthase): involved in, IBA
- CAR1 (arginase): involved in, IMP PMID:14582193; IDA PMID:2404017; IBA; IEA
